Relations of Homo sapiens ADSS2 in MSigDB transcription factor motif sets, through Pathway Commons

ADSS2 has its expression controlled by ARNT; DDIT3; EGR1; EGR2; EGR3; EGR4; FOXO4; LEF1; MAX; MYC; MYCN; SP1.